GPI-anchor transamidase complex
Candida albicans SC5314, Gene Ontology annotations

An enzyme complex which in humans and yeast consists of at least five proteins; for example, the complex contains GAA1, GPI8, PIG-S, PIG-U, and PIG-T in human, and Gaa1p, Gab1p, Gpi8p, Gpi16p, and Gpi17p in yeast. Catalyzes the posttranslational attachment of the carboxy-terminus of a precursor protein to a GPI-anchor.

Identifier: GO:0042765
Synonyms: GPIT complex
Parent terms: is a caspase complex; is a membrane protein complex; is a endoplasmic reticulum protein-containing complex; is a transferase complex; part of endoplasmic reticulum membrane
Aspect: cellular component
Evidence codes: IBA biological aspect of ancestor

Genes annotated directly: part of, IBA (4):
CAALFM_C403130WA, CAALFM_C500040CA, CAALFM_C503120WA, GPI8
